Organism: Canis lupus familiaris
Source: Gene Ontology annotations
Aspect: biological process
Evidence codes: IEA electronic annotation

Genes annotated directly (1):
- RECQL5 (RecQ like helicase 5): involved in, IEA

GO term: mitotic DNA-templated DNA replication
A DNA replication process that uses parental DNA as a template for the DNA-dependent DNA polymerases that synthesize the new strands during the mitotic cell cycle.
Identifier: GO:1990506
Synonyms: mitotic DNA-dependent DNA replication
Parent terms: is a mitotic DNA replication
